# PRRC2C

Organism: Homo sapiens
Source: miEAA, miRTarBase mature

microRNAs (55):
- hsa-miR-302f
- hsa-miR-15b-5p
- hsa-miR-324-3p
- hsa-miR-607
- hsa-miR-16-5p
- hsa-miR-3671
- hsa-let-7a-2-3p
- hsa-miR-98-5p
- hsa-miR-149-5p
- hsa-miR-20a-5p
- hsa-miR-181d-5p
- hsa-miR-221-5p
- hsa-miR-181b-5p
- hsa-miR-202-5p
- hsa-let-7c-3p
- hsa-miR-4302
- hsa-miR-6083
- hsa-miR-10b-5p
- hsa-miR-6780b-3p
- hsa-miR-623
- hsa-miR-190a-3p
- hsa-miR-7851-3p
- hsa-miR-4780
- hsa-miR-493-5p
- hsa-miR-6733-3p
- hsa-miR-181c-5p
- hsa-miR-4697-3p
- hsa-miR-5011-5p
- hsa-miR-181a-5p
- hsa-miR-597-5p
- hsa-miR-100-5p
- hsa-miR-19a-3p
- hsa-miR-4448
- hsa-miR-223-3p
- hsa-miR-5579-3p
- hsa-miR-3924
- hsa-miR-342-5p
- hsa-miR-10a-5p
- hsa-miR-593-5p
- hsa-miR-218-5p
- hsa-miR-619-3p
- hsa-miR-195-5p
- hsa-miR-320a-3p
- hsa-miR-1263
- hsa-miR-877-3p
- hsa-let-7g-3p
- hsa-miR-592
- hsa-miR-410-3p
- hsa-miR-8073
- hsa-miR-15a-5p
- hsa-miR-1277-5p
- hsa-miR-4536-5p
- hsa-miR-3163
- hsa-miR-6772-3p
- hsa-miR-6834-3p
